CCR4-NOT complex
Candida albicans SC5314, Gene Ontology annotations

The Ccr4-Not complex is an eukaryotically conserved deadenylase that can initiate cytoplasmic mRNA decay, and reduce translation by releasing poly(A)-binding protein (Pab1/PABPC1). Ccr4-Not contains seven core subunits, including two poly(A)-specific exonucleases, Ccr4/CNOT6/CNOT6L and Caf1/Pop2/CNOT7/CNOT8.

Identifier: GO:0030014
Parent terms: is a intracellular protein-containing complex
Child terms with annotated genes: CCR4-NOT core complex (8)
Aspect: cellular component
Evidence codes: IBA biological aspect of ancestor; IEA electronic annotation

Genes annotated directly (3):
- CAF16 (putative ATP-binding cassette family ATPase): part of, IBA
- CCR4 (CCR4-NOT core exoribonuclease subunit): part of, IEA; IBA
- NOT4 (CCR4-NOT core ubiquitin-protein ligase subunit): part of, IBA

Genes annotated directly: part of, IEA (4):
- CAALFM_C703840WA (CCR4-NOT core subunit)
- NOT5 (CCR4-NOT core subunit)
- CAALFM_C100330CA (CCR4-NOT core subunit)
- CDC39 (CCR4-NOT core subunit)

Further genes annotated to more specific terms (2):
NOT3 POP2
